neuron maturation
Danio rerio, Gene Ontology annotations

A developmental process, independent of morphogenetic (shape) change, that is required for a neuron to attain its fully functional state.

Identifier: GO:0042551
Parent terms: is a cell maturation; part of neuron development
Child terms with annotated genes: neuron remodeling (3); neuronal ion channel clustering (6)
Aspect: biological process
Evidence codes: IGI genetic interaction

Genes annotated directly (2):
- rest (RE1-silencing transcription factor): acts upstream of or within, IGI with srrm4 PMID:25769695
- srrm4 (serine/arginine repetitive matrix 4): acts upstream of or within, IGI with rest PMID:25769695

Further genes annotated to more specific terms (9):
ctbp2l nsfa sclt1 scarf1 ctbp2a adgrb3 snap25b ndrg4 il1rapl1b
